Gene list: PMC7471622-mmc8.xlsx-Up In T2D beta-Unnamed 25
Species: Homo sapiens
Database: Enrichr library Rummagene signatures
Study: PMC7471622
Set type: gene sets mined from supplementary tables of open-access papers
Resource: https://rummagene.com/

Labelled up (52):
A2M, APLP2, ATP2A2, ATP6AP1, ATP6AP2, B2M, BAIAP3, CALM1, CDC50A, CFD, CTSB, CTSD, CTSZ, DOC2A, DSP, FLNA, FTH1, GRIN3A, HFE, HMGB1, HSP90AA1, HSP90AA4P, HSPA1B, HYAL3, LCN2,
LRRK2, NCS1, NFASC, PREPL, PRKCD, PTPRN2, QPCT, RAB24, RAC2, RARRES2, SCAMP1, SCG3, SCRIB, SERPINA1, SMPD3, SNPH, STXBP5, STXBP6, SVIP, SYT1, SYT13, SYTL3, TCIRG1, TIMP2, VEGFA,
VNN1, ZP3
